# amphisome membrane

Organism: Gallus gallus
Source: Gene Ontology annotations
Aspect: cellular component
Evidence codes: IEA electronic annotation

Any membrane that is part of an amphisome.

Genes annotated directly: located in, IEA (7):
- CHMP2A (charged multivesicular body protein 2A)
- CHMP2B (charged multivesicular body protein 2B)
- CHMP5 (charged multivesicular body protein 5)
- CHMP4C (charged multivesicular body protein 4C)
- CHMP3 (charged multivesicular body protein 3)
- CHMP7 (charged multivesicular body protein 7)
- CHMP1B (charged multivesicular body protein 1B)

Identifier: GO:1904930
Parent terms: is a autophagosome membrane; part of amphisome
